LCK (LCK proto-oncogene, Src family tyrosine kinase)
Homo sapiens, KEA3, PTMsigDB library

Content: substrates from PTMsigDB

Substrates (43):
ACP1, ADAM15, CBL, CCDC50, CD247, CD33, CD5, CHN2, DAPP1, DGKA, ESR1, EZR, FOXP3, G3BP1, IL2RB, ITGB2, ITK, LCK, LCP2, MAPK14, MED28, NFKBIA, PECAM1, PLCG2, PPP2CA,
PRDX1, PRKCQ, PTEN, PTPN6, SH2D2A, SHC1, SIGLEC10, SLAMF1, SLC25A4, SOCS3, SSBP3, STAT2, STAT5A, TBK1, THEMIS, VAV1, WAS, ZAP70
